Organism: Xenopus tropicalis
Source: Gene Ontology annotations
Aspect: biological process
Evidence codes: IBA biological aspect of ancestor; IEA electronic annotation; ISS sequence or structural similarity

Genes annotated directly (4):
- khdc4 (KH domain containing 4, pre-mRNA splicing factor): acts upstream of or within, ISS
- luc7l (LUC7-like): acts upstream of or within, IEA | involved in, IBA
- luc7l2 (LUC7-like 2 pre-mRNA splicing factor): acts upstream of or within, IEA | involved in, IBA
- luc7l3 (LUC7-like 3 pre-mRNA splicing factor): acts upstream of or within, IEA | involved in, IBA

Genes annotated directly: involved in, IBA (6):
celf1, celf2, celf3, celf4, celf5, puf60

Further genes annotated to more specific terms (5):
- isy1 (ISY1 splicing factor homolog)
- prpf39 (pre-mRNA processing factor 39)
- prpf39.2 (PRP39 pre-mRNA processing factor 39 homolog, gene 2)
- sfswap (splicing factor SWAP)
- snrpc (small nuclear ribonucleoprotein polypeptide C)

GO term: mRNA splice site recognition
Selection of a splice site by components of the assembling spliceosome.
Identifier: GO:0006376
Parent terms: is a protein-RNA complex assembly; part of spliceosomal complex assembly
Child terms with annotated genes: mRNA 3'-splice site recognition (1); mRNA 5'-splice site recognition (4)
